NR5A2 (nuclear receptor subfamily 5 group A member 2)
Homo sapiens, ChEA3 tissue library, lymphatic

Content: genes co-expressed with the factor in samples of this tissue

Co-expressed genes (300):
RP11-235G24.2, SPP1, MEPE, CTNNA3, CCL23, ABCB10P4, RP11-536P16.5, RP11-344N17.9, AC010904.1, BLCAP, HECW2, RP11-47A17.2, COL15A1, ADCY9, SLC10A6, ARHGAP18, CALCRL, RP11-432N13.2, AK6P1, ABCB10P1, RP11-552E4.5, PLCD4, KDR, MCTP1, HERC2P11,
RP11-93L14.1, RP11-416L21.1, CD93, ARGFX, MRPS21P1, OACYLP, RPL21P134, WDR31, GPX1P2, RPL35AP33, AC074121.4, ZNF75A, MAPK9, RPL21P126, RP4-614C10.3, RPS3AP52, ADGRF5P2, DACT3, MYO1B, S1PR3, RP11-357K9.2, RP11-297L17.6, ARL15, RP11-494M8.1, FABP5P2,
ATP5F1AP2, ISCA1P6, ARGFXP1, TMTC4, VDAC1P5, RP11-256K7.1, AC009518.2, RP11-419M24.5, RPL23AP75, OR56B2, NPM1P48, CTD-2272G21.2, RP11-420J11.1, RP11-23F23.3, RNASE9, RP11-159H22.1, RP11-359H18.2, SBK3, RP3-375P9.2, AC073621.2, AF196972.4, PREX2, RPSAP5, RPL21P1, RPS6P22,
EIF4BP3, RPS2P35, RP11-568J23.1, PIK3C2A, XRCC6P4, HNRNPCL4, TPM3P4, RP11-248J23.5, PRELID3BP10, RPL29P33, TNPO1P3, TPT1P5, CADPS2, FKRP, RPL7P20, RP11-745A24.2, LDHAP5, RPL21P111, RP3-486D24.1, CTD-2033A16.2, AC109815.2, ADAM5, DIPK2B, FLT1, GS1-44D20.1,
RP11-516A11.1, RP4-595K12.1, ST13P5, RP11-561B11.1, SHROOM4, DDX19A, RPL21P108, RPS4XP8, RPS10P28, PTP4A2P2, XRCC6P2, GAPDHP25, AC009414.1, RPS4XP2, RPL7AP7, RP11-685B14.1, RP11-200A13.2, COA5, CTSLP4, RPS3AP25, RP11-941H19.2, AC093698.1, RPL7AP58, PECAM1, RPL5P3,
RPS18P6, PTMAP3, RPL9P18, YBX1P6, RP11-342F17.1, RP11-757O6.4, RPS26P54, AC093107.7, RPL7P10, RP11-84H6.1, KCNMB4, RP11-7D5.2, RPL31P49, RPS10P27, RP1-40G4P.1, RPL7L1, GS1-309P15.4, UBA52P7, H3C9P, PCDH12, RPL23AP71, DOCK4, RPL7P44, RPS15AP12, SLC4A8,
TNPO1, RPL29P7, TMX2-CTNND1, RPL35AP35, RPL7P12, AC004129.9, GAPDHP29, MFAP3, CTSLP1, RNF148, PGAM4, AC003080.4, ANXA2P2, RP11-613H2.2, EIF3LP2, RP11-820I16.2, RPSAP19, ARL6IP1P2, DDB1, RPS18P12, TNPO1P2, HMGB1P26, CTD-2012B7.1, AC009245.3, RPL10AP2,
CCT7P1, CNN3, RP11-16F15.2, RP11-79P5.10, CTD-2319I12.3, AC006539.2, RPL10AP5, RP11-8J23.1, AACS, CYCSP45, RPS7P10, LEPR, ACE, RPL23P2, CTC-507E12.1, FTLP2, PLEKHJ1, RP4-659I19.1, RPL4P2, RASGRF2, RPL30P14, EIF4A1P7, ATP5F1AP3, RP11-534L20.4, HMGB1P13,
RP11-462L8.2, FAM171B, RPL7P7, EXOC5P1, SUB1P3, RPL23AP63, ST13P3, RP11-277B15.1, RP5-972B16.2, SMAD6, DDO, RP11-795J1.2, KIAA0586, MAP4K4, RP11-133K1.1, CTD-2161E19.1, RPL7P26, RPL12P33, SEPHS1P4, TLK2P1, PSMA6P4, RP11-781E19.1, AFG3L2P1, FAM162B, SMYD2,
RPS3AP22, TUBB8P11, PHB1P11, AC002069.5, RPL7AP34, SETP14, PRXL2A, RPSAP15, POLR3A, FDPSP1, RP11-795H16.2, RPL7P48, RPSAP63, RP11-183E9.2, BMP15, RP4-706A16.3, TM4SF18, RPL7AP33, TCF4, RP11-430H12.2, NUAK1, RPS3AP44, RPS11P7, GLULP3, DIAPH2,
RP11-314A20.1, RPS2P4, HSPD1P9, PRELID3BP1, RPL13AP23, PAFAH1B2, RPL13AP3, RPS3AP26, DCUN1D3, RP11-53I6.1, HSPD1P16, RP11-146N23.1, RPL12P35, RPS4XP11, PSMB7P1, RPL19P21, RPL7AP66, RP11-763B22.11, H2AZP3, KRT8P44, GAPDHP38, RPL35P1, CTNNA1P1, LRRTM3, YBX1P2,
RP11-956J14.2, RNF133, DBP, LYVE1, RP11-392P7.1, RPL7P15, RPS3P6, STOM, RPSAP61, RPL21P9, FKBP9, RPL17P41, RIN2, SETSIP, AC079834.1, HNRNPA3P14, RDX, OIT3, RPL23AP57, AC010492.5, RP11-50D9.1, H4C16, ST13P18, SETP4, COL21A1
